Gene set: abnormal embryonic growth/weight/body size
Species: Mus musculus (genes given as human orthologs)
Database: Harmonizome dataset MPO Gene-Phenotype Associations
Description: limited or accelerated growth or development apparent during the embryonic period (sensu Mus: up to E14, or the completion of organogenesis) (Mammalian Phenotype Ontology, MP_0002088)
Link: http://www.informatics.jax.org/searches/Phat.cgi?id=MP:0002088
Set type: phenotype
Association: gene-phenotype associations from phenotyping studies of knockout mice
Measurement: association by various assays depending on phenotype

Genes (684):
DPH1, PEPD, EFNB2, FDFT1, MED1, LIG1, SULF2, LMO4, PARD3, ELF5, DDX11, FXN, CHM, VEZF1, NCOR1, LRPPRC, CHRNG, TDG, VANGL2, RASA1, TRAIP, PTEN, GRK2, PAXIP1, FOLR1,
MYC, MYL1, PTPN11, DNAJB6, THOC1, HDAC8, NUP50, HIC1, HUS1, CHTOP, TGS1, FLT4, SMO, RECK, PEG10, RPS6KB1, TFDP1, TCF7L1, GLDC, ITPK1, LAMA5, HDAC1, SMAD1, COPS5, F3,
PLK2, BRK1, TXNRD1, STXBP3, SLC19A1, TFRC, SEC24B, RRN3, LMNB1, KDM8, DYRK1A, CSK, CFL1, MYL2, PRDM1, APLP2, TRIM28, BMP5, F2R, HNF1B, PDCD2, NR5A2, XIST, RAD9B, CDC25A,
CUL3, HGF, PAX6, TTBK2, NR6A1, CENPA, AIFM1, TENM4, ZFP36L1, ITGAV, TNNT2, IPMK, SOX7, ARHGAP1, PKD1L1, FGF3, EPHB4, PTPN9, HUWE1, MDM2, PIK3CA, TET1, VPS54, FGF16, MIB1,
MPI, PDIA3, TBXT, FOXB1, PKD1, GNL3, TLN1, MFN1, EIF3M, ARAP3, PPP1R8, EPCAM, OVOL2, CITED2, ZFPM1, RBMS1, TAL1, HNF4A, RBL2, MESP1, RBX1, SNAI1, ARC, BTAF1, GLI3,
PTPRJ, XRCC1, ERF, FZR1, AMOT, TGIF1, MAPK7, SUZ12, FOXH1, GADD45GIP1, BECN1, IFT57, VPS53, ENG, CUL7, WASL, DNAJC24, KCNQ1OT1, LAMA1, NUP98, GTF2I, FADD, GTF2IRD1, PINX1, MYL7,
HSP90B1, TFAP2C, FBXW8, GRHL2, VHL, FLRT3, SALL4, PMM2, PPP3R1, NOA1, BMP2, KDR, MED23, BMP4, MAP2K5, RAD54L2, SLC31A1, SOS1, MYCN, CYCS, NSDHL, DLG1, TGFBR2, TCOF1, SLC25A19,
EZH2, AXIN1, BLM, TEK, GNA13, NKX2-5, RBM12, FEN1, STAT3, TAF10, ALAS1, CNBP, PXN, PDGFRA, TRIP12, EGFR, SLC34A2, SMAD4, BRD2, TOP2B, RYBP, HHAT, G6PD, AURKB, CERT1,
MDFI, DLC1, PSMD4, MAP2K1, LIG3, UBR4, HAS2, EPB41L5, MTCH2, TLE3, TFPI, G3BP1, ZNF274, BICRAL, OTX2, ZFX, BMPR2, ZFR, HIF1A, DPH3, APOB, KAT7, EP300, LHX1, SMYD1,
HSPG2, PBX1, GNPNAT1, ATP11A, E2F4, MFN2, ANKRD11, LDB1, SNX13, COQ7, SMN1, LGR4, AATF, CSNK2B, MESP2, RAD51C, KIF5B, DAG1, YY1, WNT3, CREBBP, CHMP5, YAP1, AFDN, YWHAQ,
PNN, ASIP, FOXO1, RPL24, BMP8B, PLAG1, IGF1, RASIP1, RTTN, BMPR1A, RAC1, KLF2, SLC39A1, MTOR, RNASEH2B, USP8, UBC, SETD2, CDH5, RICTOR, HNRNPU, ZMIZ1, DISP1, KAT2A, CENPC,
GPC3, ATG16L1, PNPLA6, ISL1, MAX, LIN28A, IL11RA, PTH1R, KIF3B, BUB1B, AGO2, CUL1, COPS3, PIGA, BRD4, JARID2, NPM1, RNASEH1, ENO1, NES, GJB2, MCM9, UGCG, TJP2, YBX1,
JAG1, HGS, GATA4, CIAPIN1, MTERF3, MED31, PITX2, NCOA6, VCAN, E4F1, PPP2CA, ERCC1, MB, WT1, QKI, TSC2, MARK2, MAD2L2, PSEN1, MAPK1, REST, ERG, FLI1, PKNOX1, CDH2,
BAP1, ROR2, FANCL, WNK1, NACA, STIL, HSPD1, UBR5, SECISBP2, FBXL5, MECOM, LIMS1, USP7, CCDC134, EHMT2, PAK4, SUFU, HEMK2, TFB1M, HSD17B12, C1QBP, LRP6, PIK3C3, H3-3A, KRAS,
NUP133, LPAR4, KCNH2, SOX17, UGDH, NUMB, SIRT1, RNF7, PIR, MED24, FGG, BPTF, USP9X, CCM2, SUPV3L1, EHMT1, ITGB8, BRAF, TGFBR1, PTPN23, SLC20A1, JAK2, ARNT, CFLAR, TMOD1,
SETD1B, TPT1, RSPO3, GPX4, DAB2, CTNNB1, MNT, LATS2, KMT2B, PSAT1, C1GALT1C1, MTERF4, TBX1, SHH, COPS8, MSX2, VCAM1, MET, ARHGAP35, KRT8, NCSTN, TCEA1, PTK2, MTFMT, SLC8A1,
TTN, ADAM10, MTHFD2, SP1, BRCA2, ITGA5, USP22, CUL4B, ALX3, RANGAP1, WASF2, RAD51D, ABI1, DOT1L, NCOA3, HELLS, ERN1, NBN, IGF2, TASP1, NFATC3, MEN1, APEX1, CIRSR, ALDH1A2,
EIF4G2, RTEL1, COL2A1, NUSAP1, DCLRE1B, TGFB1, FHOD3, RPL38, ALPG, PDPK1, CDKN1C, POGLUT1, PTPMT1, APC, MYOCD, UBP1, PDCD10, AURKA, PLOD3, ZDHHC15, SLC25A26, TRA2B, CSE1L, NFE2L1, TRIM33,
NASP, CASP8, MAPK14, POLB, GAB1, PELO, HAND2, POMT2, ZBTB17, KIFAP3, TPM1, SMAD2, SMOC1, LRP2, GATAD2A, FKTN, DNM1L, ANKRD17, IL6ST, HSD17B2, VCL, MYH9, FURIN, ELOA, SSBP3,
TSG101, TACC3, SOCS3, DLL4, SP2, KIF3A, PEX2, ARID3B, POLG, SCRIB, MDM4, EZR, CTBP2, EXOC4, VPS26A, FGFR1, ATAD3A, MEF2C, SLC40A1, DICER1, SBDS, MTHFD1L, CENPU, ITGB1, HLA-DOA,
PDHA1, BCAR1, PHGDH, KDM6A, CRB2, GCM1, HK2, NODAL, IGF2R, HIRA, GATA1, POU2F1, SLC2A1, FANCA, PEX5, RAD51, FAM20B, SPTAN1, GLRX3, HTT, SLC39A4, GLI2, BRD1, ZNF148, FOXA2,
CDC42, SMG1, KLF8, PISD, HTR2B, MCM4, GRB10, MTHFD1, GJC1, UCHL5, FGF8, MAP4K4, LRP1, FN1, KIF11, NOG, SPTBN1, RDH10, ESRRB, FOSL1, IFT88, ATP2C1, PLK4, LMO2, DIAPH3,
AFF4, SS18, HHEX, STEEP1, ACACA, SRF, RAD50, P4HA1, B4GALT5, TMEM100, NR4A3, EXT1, ARID1A, RAF1, HS3ST1, DSP, HES1, SLC39A2, MAD2L1, PRMT3, RYR2, TRPM7, PALB2, ADAR, LAMTOR2,
PTPRB, OPA1, XBP1, ETS2, REV3L, GRHL3, RBPJ, BRWD3, DNMT3B, CUBN, NOTCH2, SMARCC2, PLAC1, MEST, RB1, SURF1, MLST8, WNT3A, ABCA1, DAP3, ETV2, TXN2, ILK, POFUT1, HAND1,
PIK3CB, RHEB, PLCG1, KAT14, RAPGEF2, ACTB, JUN, STX1A, PIKFYVE, HS6ST1, DLD, SNAP25, ELP1, SMAD5, STK11, ENPP2, RIF1, ZIC3, JUP, PICALM, ARF4, TBX20, PTPN12, PPARG, GATA6,
TSC1, KMT5B, MAP3K7, DERL1, GATA3, WDR48, ACVRL1, METAP2, ACVR1, TMED2, BRCA1, CHRD, HADHA, ECSIT, GCLC, HSD17B7, PARVA, PLPP3, PPARD, SCN5A, COMMD1, MTTP, PRKAR1A, PROCR, CDC20,
MGAT1, RHBDF1, APH1A, XRCC2, UBE2L3, POR, UHRF1, SPINT1, TIAL1, ETV6, DZIP1, RBBP6, NDUFA13, LIAS, PIP5K1C, FBXW7, DAXX, PAK2, RPS7, HMGCL, F2, RPL29, GLMN, CCNF, SLC7A7,
NOTCH1, FGFR2, ICMT, FRS2, AKAP13, PRKCI, ELAVL1, TRAF4, DAD1
